Hoxb5 (homeobox B5)
Mus musculus, DoRothEA, low-confidence levels D and E

Confidence scale: A (highest, curated) to E (lowest, predicted from motifs or co-expression)

Confidence E, positive mode of regulation (483):
4933402J07Rik, 9130008F23Rik, Abi3bp, Abtb3, Acer2, Adarb2, Adipor1, Adpgk, Afap1l1, Aimp1, Ak1, Akap4, Ampd2, Angptl2, Ankhd1, Ankmy1, Ankrd1, Anp32e, Arhgap42, Asb10, Asphd1, Aspm, Atxn1, AW554918, Baiap3,
Bbs1, BC061212, BC080695, Bcorl1, Bcr, Brcc3, Bst2, Btbd3, C130073F10Rik, C1qtnf9, C87414, C87499, C87977, Cabyr, Calcrl, Catsperb, Cbfa2t3, Ccdc14, Ccdc185, Ccdc73, Ccdc81, Ccnb3, Ccpg1, Ccr6, Cd4,
Cd9, Cdc25b, Cdc42ep5, Cdh20, Cdh26, Cdk5, Ceacam1, Ceacam10, Ceacam2, Cep120, Cer1, Cers5, Cfi, Cftr, Cga, Chat, Chd2, Chrdl1, Chrdl2, Chrnb4, Chtop, Ckmt1, Cldn12, Cldn16, Clec12b,
Clec2d, Clec2e, Clec2g, Clec2h, Clec2i, Cnrip1, Cobll1, Col5a2, Coprs, Cpt1c, Crebzf, Crhr1, Crls1, Crnn, Crocc, Csnk1a1, Ctnnb1, Ctsk, Cyfip2, Cyp2r1, Dck, Ddhd1, Ddost, Ddx42, Ddx60,
Defb21, Depdc1a, Dhrs9, Diaph3, Dkk3, Dmac2, Dnajc16, Dnajc21, Dnm3, Doc2a, Dock1, Dock7, Dtna, Dusp11, Dzank1, Eaf2, Ect2l, Efcab14, Efcab6, Efnb3, Egflam, Eif2ak4, Eml5, Enpp2, Entrep3,
Epha5, Erc2, Exoc3l, Fam110a, Fbxo30, Fcer2a, Fcgrt, Fezf2, Fgd3, Fmn2, Frg2f1, Galnt2, Galnt2l, Gapdhs, Gemin8, Gfi1, Gfra2, Gipc2, Gnas, Gnb5, Gpatch2, Gpr137, Gpr162, Gpr176, Gprc5c,
Greb1, Grm5, Gtf2e2, Hace1, Heg1, Hexim2, Hey2, Hhipl1, Hmcn1, Hoxa2, Hoxa3, Hoxa4, Hoxa5, Hoxa6, Hoxb2, Hoxb3, Hoxb4, Hoxb6, Hoxb7, Hoxb8, Hoxb9, Hoxc10, Hrnr, Ift74, Impg2,
Ipcef1, Islr, Ist1, Itk, Jazf1, Kcnt2, Kctd10, Kctd3, Kif20b, Kif3a, Kif6, Kifc3, Klf7, Klhl12, Klhl31, Kpna6, Krt1, Krt28, Krt71, Krtap3-2, Krtap3-3, Lcp1, Lgr4, Lix1, Lnx1,
Lrba, Lyg2, Mab21l1, Map3k7, Map4k4, Map4k5, Mapk10, Mapre2, Maskbp3, Mbl2, Mdga2, Memo1, Mettl3, Mgp, Mgst1, Mill1, Mill2, Mkks, Mmp10, Mmp3, Mon2, Morc4, Morn5, Mpdz, Mrpl38,
Ms4a14, Msi2, Mterf4, Mtfp1, Mthfd2l, Myc, Myo3a, Myom3, Naif1, Nat1, Nat2, Nat3, Nav2, Nck1, Ndufaf7, Necab1, Nemf, Nfix, Nit1, Nkx6-3, Nlgn2, Nme9, Nop14, Nova2, Nox4,
Noxo1, Npas4, Npepps, Nphp3, Npy5r, Nqo1, Nr0b2, Nr2e1, Nr2f1, Nr2f2, Nrg4, Nrk, Nrxn1, Nsd1, Nt5c3, Ntrk2, Obi1, Ogdhl, Oog1, Oog2, Oog3, Oog4, Or13a1, Or13c9, Or1j4,
Or2b6, Or2w1, Or2w1b, Or52i2, Or5as1, Or5h17, Or5h18, Or5h19, Or5h22, Or5h23, Or5h25, Or5h26, Or5m10, Or5m10b, Or8i2, Ovol1, P2rx2, Pabpc1l, Palld, Paqr3, Patj, Pcdh1, Pcdhga3, Pcnx1, Pdhb,
Pdlim5, Pdpr, Phldb2, Picalm, Pigw, Pkm, Plekhs1, Pomgnt2, Pou2f1, Pou5f1, Pou6f1, Ppbp, Ppef1, Ppfia2, Ppp1r36, Pramel1, Pramel11, Pramel12, Pramel13, Pramel14, Pramel15, Pramel16, Pramel17, Pramel39-ps, Pramel4,
Pramel48, Pramel5, Pramel52-ps, Pramel55, Pramel6, Pramel7, Prelid3a, Prkar2a, Prkg1, Prmt1, Prodh, Psmd7, Pspn, Ptpn12, Ptprr, Pygl, Pyroxd1, Rabgap1l, Rag1, Ralgapb, Ranbp3l, Rapgef4, Rarres2, Rbmxl2, Rbmy,
Rcan1, Rdh13, Rfxank, Rhoh, Ric1, Rif1, Rin2, Rin3, Ripply2, Rnf111, Rnf149, Rnf20, Rnf43, Rp1l1, Rs1, Rsf1, Rtn1, Scn11a, Scn1a, Scn8a, Sec23b, Sec24a, Selp, Sema3d, Sema6a,
Sema6d, Senp2, Septin7, Serpinb2, Serpinb9, Serpinb9b, Serpinb9c, Serpinb9d, Serpinb9e, Serpinb9f, Serpinb9g, Serpinb9h, Sgce, Sgcg, Sgk1, Sh3tc2, Sh3yl1, Shroom1, Sigirr, Sis, Slc10a6, Slc12a6, Slc16a2, Slc17a4, Slc18b1,
Slc1a3, Slc1a6, Slc24a1, Slc25a25, Slc35a1, Slc3a1, Slc46a3, Slc4a2, Slc5a9, Slc7a13, Slc7a9, Slc9a4, Smarca4, Sorcs2, Sorl1, Sox4, Spag11b, Spast, Spata19, Spink2, Spmip8, Srm, Stat6, Stk33, Stk38l,
Stpg1, Sugp1, Sult2b1, Svil, Syt10, Syt16, Sytl2, Tacc2, Tas2r119, Tceal7, Tenm4, Thap7, Tie1, Tle6, Tmcc1, Tmem126a, Tmem19, Tmem255a, Tmem263, Tmprss6, Tnfrsf9, Tnfsf15, Tnip3, Tpcn1, Tra2a,
Trafd1, Trappc10, Trappc13, Triqk, Ttc7, Ttn, Tub, Tut7, Txlna, U2surp, Ubac2, Ugt8a, Unkl, Uqcrb, Urgcp, Usp40, Usp7, Utrn, Vezt, Vps13b, Vps29, Vrk2, Vtcn1, Washc4, Yme1l1,
Zbtb40, Zbtb7c, Zc3h13, Zfp1, Zfp64, Zfp78, Zfp853, Zscan25
